spontaneous synaptic transmission
Caenorhabditis elegans, Gene Ontology annotations

The low level of synaptic transmission that occurs via spontaneous neurotransmitter release into the synaptic cleft in the absence of a presynaptic action potential.

Identifier: GO:0098814
Synonyms: basal synaptic transmission
Parent terms: is a chemical synaptic transmission
Aspect: biological process
Evidence codes: IMP mutant phenotype

Genes annotated directly (1):
- cla-1 (Protein clarinet): involved in, IMP PMID:29160205
